AFAP1 (Homo sapiens): relations recorded in curated interaction databases

AFAP1 interacts with ACTA1 (HPRD) [PMID 10666339]; ACTB (IntAct/BioGRID) [PMID 26496610]; ACTC1 (BioGRID/HPRD) [PMID 12134071]; AKT3 (IntAct/BioGRID) [PMID 30833792]; ANLN (IntAct/BioGRID) [PMID 26496610, 31586073]; BRCA1 (BioGRID) [PMID 25184681]; CAPZA2 (IntAct/BioGRID) [PMID 26496610]; CDC42 (BioGRID) [PMID 31871319]; CDK2 (IntAct/BioGRID) [PMID 26496610]; CHMP4B (BioGRID) [PMID 31586073]; CSNK2B (BioGRID) [PMID 35271311]; CTBP1 (IntAct) [PMID 31041561]; DBN1 (IntAct/BioGRID) [PMID 26496610]; ECT2 (BioGRID) [PMID 31586073]; ESR1 (IntAct/BioGRID) [PMID 31527615]; ESR2 (BioGRID) [PMID 29509190]; EXT2 (IntAct/BioGRID) [PMID 28514442, 33961781]; FGFR1 (BioGRID) [PMID 18022941]; FLNA (IntAct/BioGRID) [PMID 26496610]; GAK (IntAct/BioGRID) [PMID 26496610]; GSK3A (BioGRID) [PMID 36779422]; GSK3B (BioGRID) [PMID 36779422]; IQGAP1 (IntAct/BioGRID) [PMID 26496610]; KIF14 (BioGRID) [PMID 31586073]; KIF20A (BioGRID) [PMID 31586073].
AFAP1 interacts with LIMA1 (IntAct/BioGRID) [PMID 26496610]; MAPRE1 (IntAct/BioGRID) [PMID 26496610]; MAPT (IntAct) [PMID 35063084]; MYC (IntAct/BioGRID) [PMID 21150319, 35013218]; MYH9 (IntAct/BioGRID) [PMID 26496610]; MYO18A (IntAct/BioGRID) [PMID 26496610]; MYO19 (IntAct/BioGRID) [PMID 26496610]; MYO1C (IntAct/BioGRID) [PMID 26496610]; MYO5C (IntAct/BioGRID) [PMID 26496610]; NUPR1 (BioGRID) [PMID 32780723]; NXF1 (BioGRID) [PMID 22658674]; PPIB (IntAct/BioGRID) [PMID 30021884]; PPP1CB (IntAct/BioGRID) [PMID 26496610]; PRC1 (BioGRID) [PMID 31586073]; PRKCA (BioGRID/HPRD) [PMID 12134071]; PRKCB (BioGRID/HPRD) [PMID 12134071]; PRKCD (BioGRID/HPRD) [PMID 12134071]; PRKCE (BioGRID/HPRD) [PMID 12134071]; PRKCG (BioGRID/HPRD) [PMID 12134071]; PRKCZ (HPRD) [PMID 12134071]; RAB5B (IntAct/BioGRID) [PMID 26496610]; RAD18 (BioGRID) [PMID 27377895]; RHOF (BioGRID) [PMID 31871319]; SRC (HPRD) [PMID 9655255]; SYNPO (IntAct/BioGRID) [PMID 26496610].
AFAP1 interacts with TES (BioGRID) [PMID 28378594]; TNFRSF1B (BioGRID) [PMID 33961781]; TOLLIP (BioGRID) [PMID 33545068]; TPX2 (IntAct/BioGRID) [PMID 26496610]; TRIM25 (BioGRID) [PMID 29117863]; TRIM67 (BioGRID) [PMID 36215168]; VIRMA (BioGRID) [PMID 29507755]; VMP1 (IntAct/BioGRID) [PMID 30833792]; ZNF585A (BioGRID) [PMID 26496610].